Cholesterol gallstones
Homo sapiens, Enrichr library DisGeNET

Set type: genes associated with a disease
Resource: https://www.disgenet.org

Genes (28):
CYP7A1, PLA2G2A, PPARGC1A, ABCG8, ESR1, APOE, YWHAZ, PLA2G6, NR1H4, ABCG5, ABCA4, PPARGC1B, ABCB11, RBP4, SEC14L2, CYP8B1, SLC11A1, HIF1A, PLB1, PLA2G1B, UGT1A1, ABCB4, NPC1L1, SIRT1, ADRB3,
APOB, CETP, CLDN2
